Disease: Melkersson-Rosenthal syndrome
Species: Danio rerio
Database: Alliance of Genome Resources disease annotations
Description: An idiopathic syndrome characterized by one or more of the following; recurrent orofacial swelling, relapsing facial paralysis, and fissured tongue (lingua plicata). The onset is usually in childhood and relapses are common. Cheilitis granulomatosa is a monosymptomatic variant of this condition. (Dermatol Clin 1996 Apr;14(2):371-9; Magalini & Magalini, Dictionary of Medical Syndromes, 4th ed, p531)
Identifier: DOID:1761
Synonyms: cheilitis granulomatosa; Cheilitis Granulomatosa, Facial Neuropathy, Orofacial Edema; cheilitis granulomatosa of Mescher-Melkersson-Rosenthal; Granulomatous Cheilitis; Macrocheilia, Facial Palsy, Edema; Melkerson Rosenthal Syndrome
Parent terms: is a urticaria; is a facial nerve disease; is a cheilitis; is a syndrome
Evidence codes: IEA electronic annotation

Associated genes (8):
- mhc1zea (major histocompatibility complex class I ZEA): marker via orthology, IEA based on HLA-A (Hsa)
- mhc1uba (major histocompatibility complex class I UBA): marker via orthology, IEA based on HLA-A (Hsa)
- mhc1zfa (major histocompatibility complex class I ZFA): marker via orthology, IEA based on HLA-A (Hsa)
- mhc1zca (major histocompatibility complex class I ZCA): marker via orthology, IEA based on HLA-A (Hsa)
- mhc1uma (major histocompatibility complex class I UMA): marker via orthology, IEA based on HLA-A (Hsa)
- mhc1zja (major histocompatibility complex class I ZJA): marker via orthology, IEA based on HLA-A (Hsa)
- mhc1zda (major histocompatibility complex class I ZDA): marker via orthology, IEA based on HLA-A (Hsa)
- mhc1zba (major histocompatibility complex class I ZBA): marker via orthology, IEA based on HLA-A (Hsa)
